# Connective tissue nevi

Organism: Homo sapiens
Source: Human Phenotype Ontology gene annotations

Connective tissue nevi are hamartomas in which one or several components of the dermis is altered.

Genes with this phenotype in their diseases (1):
- LEMD3 (LEM domain containing 3): Buschke-Ollendorff syndrome (OMIM:166700)

Further genes annotated to more specific terms (7):
FLCN, IFNG, PRDM10, PTEN, SLC25A24, TSC1, TSC2

Identifier: HP:0100898
Parent terms: is a Abnormality of connective tissue; is a Nevus
Child terms with annotated genes: Shagreen patch (5); Collagenoma (2)
